GO term: positive regulation of oxidative stress-induced neuron intrinsic apoptotic signaling pathway
Species: Bos taurus
Database: Gene Ontology annotations
Description: Any process that activates or increases the frequency, rate or extent of oxidative stress-induced neuron intrinsic apoptotic signaling pathway.
Identifier: GO:1903378
Synonyms: positive regulation of neuron intrinsic apoptotic signaling pathway in response to oxidative stress; up regulation of neuron intrinsic apoptotic signaling pathway in response to oxidative stress; up-regulation of neuron intrinsic apoptotic signaling pathway in response to oxidative stress; upregulation of neuron intrinsic apoptotic signaling pathway in response to oxidative stress
Parent terms: is a positive regulation of neuron apoptotic process; is a positive regulation of oxidative stress-induced intrinsic apoptotic signaling pathway; is a regulation of oxidative stress-induced neuron intrinsic apoptotic signaling pathway
Regulates: positively regulates neuron intrinsic apoptotic signaling pathway in response to oxidative stress
Aspect: biological process
Evidence codes: IBA biological aspect of ancestor; IEA electronic annotation

Genes annotated directly (1):
- FBXW7 (F-box and WD repeat domain containing 7): involved in, IBA; IEA
